visual impairment and progressive phthisis bulbi
Mus musculus, Alliance of Genome Resources disease annotations

An eye disease that is characterized by poor vision at birth, with development of bilateral phthisis by adulthood and that has material basis in homozygous mutation in the MARK3 gene on chromosome 14q3.

Identifier: DOID:0070356
Synonyms: MARK3-RELATED CONDITION; VIPB
Parent terms: is a autosomal recessive disease; is a Vision Disorders
Evidence codes: IEA electronic annotation

Associated genes (4):
- Mark1 (MAP/microtubule affinity regulating kinase 1): implicated via orthology, IEA based on par-1 (Dme)
- Mark2 (MAP/microtubule affinity regulating kinase 2): implicated via orthology, IEA based on par-1 (Dme)
- Mark3 (MAP/microtubule affinity regulating kinase 3): implicated via orthology, IEA based on MARK3 (Hsa), par-1 (Dme)
- Mark4 (MAP/microtubule affinity regulating kinase 4): implicated via orthology, IEA based on par-1 (Dme)
